DNAJB12
Homo sapiens, miEAA, NPInter mature

microRNAs (21):
- hsa-miR-106a-3p
- hsa-miR-137-3p
- hsa-miR-2115-3p
- hsa-miR-2116-3p
- hsa-miR-24-2-5p
- hsa-miR-25-3p
- hsa-miR-3123
- hsa-miR-3180-3p
- hsa-miR-32-3p
- hsa-miR-363-3p
- hsa-miR-367-3p
- hsa-miR-484
- hsa-miR-501-3p
- hsa-miR-520a-3p
- hsa-miR-525-3p
- hsa-miR-576-3p
- hsa-miR-580-3p
- hsa-miR-651-5p
- hsa-miR-892b
- hsa-miR-92a-1-5p
- hsa-miR-92b-3p
